Organism: Rattus norvegicus
Source: Alliance of Genome Resources disease annotations
Evidence codes: IEA electronic annotation

Associated genes (1):
- Tyrobp (transmembrane immune signaling adaptor Tyrobp): implicated via orthology, IEA based on TYROBP (Hsa), Tyrobp (Mmu)

Disease: Nasu-Hakola disease
A syndrome that is characterized by progressive presenile dementia and recurrent bone fractures due to polycystic osseous lesions of the lower and upper extremities that has material basis in homozygous mutation in the TYRO protein tyrosine kinase binding protein (TYROBP) gene on chromosome 19q13 or homozygous mutation in the triggering receptor expressed on myeloid cells 2 (TREM2) gene on chromosome 6p21.
Identifier: DOID:0090112
Synonyms: brain-bone-fat disease; NHD; PLO-SL; PLOSL; PLOSL1; polycystic lipomembranous osteodysplasia with sclerosing leukoencephalopathy
Parent terms: is a syndrome; is a subacute sclerosing panencephalitis; is a Polycystic Lipomembranous Osteodysplasia with Sclerosing Leukoencephaly
